Disease: multiple congenital anomalies-hypotonia-seizures syndrome 3
Species: Rattus norvegicus
Database: Alliance of Genome Resources disease annotations
Description: A multiple congenital anomalies-hypotonia-seizures syndrome that is characterized by neonatal hypotonia, lack of psychomotor development, seizures, dysmorphic features, and variable congenital anomalies involving the cardiac, urinary, and gastrointestinal systems and that has material basis in homozygous or compound heterozygous mutation in the PIGT gene on chromosome 20q13.
Identifier: DOID:0080140
Synonyms: GLYCOSYLPHOSPHATIDYLINOSITOL BIOSYNTHESIS DEFECT 7; GPIBD7; Light Fixation Seizure Syndrome; MCAHS3; M Syndrome
Parent terms: is a autosomal recessive disease; is a multiple congenital anomalies-hypotonia-seizures syndrome; is a retinitis pigmentosa; is a intellectual disability; is a Glycosylphosphatidylinositol Deficiency; is a Multiple Abnormalities
Evidence codes: IEA electronic annotation

Associated genes (1):
- Pigt (phosphatidylinositol glycan anchor biosynthesis, class T): implicated via orthology, IEA based on PIGT (Hsa)
